Gene list: DNA topological change (GO:0006265)
Species: Danio rerio
Database: FishEnrichr library GO Biological Process 2018
Set type: genes annotated to a Gene Ontology biological process

Genes (9):
zgc:173742, top3a, top2b, top1mt, top1b, top3b, ercc3, top2a, top1a
